Organism: Homo sapiens
Source: Enrichr library Rummagene transcription factors
Set type: gene sets mined from supplementary tables of open-access papers
Resource: https://rummagene.com/

Genes (40):
AGPAT1, AMPD3, ANO10, ATXN2, BRD4, CCDC181, CCND2, CLK3, COX8A, CXCL11, CYBC1, CYTH1, DMBX1, FOXF2, GPHN, GPR62, HADHB, HDAC7, IDE, ISG15, MERTK, MYCL, MYCLP1, NECTIN2, NNT,
PCSK5, POMC, PSD3, PSMA6, PTGR3, PTOV1, RANBP2, RASSF1, SLC30A4, SMARCE1, SOX7, SPAG5, SRSF3, TLR7, TNS4

Gene list: PMC3470785-NIHMS377161-supplement-3.pdf-195-TFDP3 TFDP3
Study: PMC3470785
